smooth muscle contraction
Gallus gallus, Gene Ontology annotations

A process in which force is generated within smooth muscle tissue, resulting in a change in muscle geometry. Force generation involves a chemo-mechanical energy conversion step that is carried out by the actin/myosin complex activity, which generates force through ATP hydrolysis. Smooth muscle differs from striated muscle in the much higher actin/myosin ratio, the absence of conspicuous sarcomeres and the ability to contract to a much smaller fraction of its resting length.

Identifier: GO:0006939
Synonyms: visceral muscle contraction
Parent terms: is a muscle contraction
Child terms with annotated genes: tonic smooth muscle contraction (2); phasic smooth muscle contraction (3); vascular associated smooth muscle contraction (3); gastro-intestinal system smooth muscle contraction (2)
Aspect: biological process
Evidence codes: IDA direct assay; IEA electronic annotation; ISS sequence or structural similarity

Genes annotated directly (3):
- MLN (motilin): involved in, IDA (part of small intestine; part of proventriculus) PMID:19615411
- MYH11 (myosin, heavy chain 11, smooth muscle): involved in, ISS
- NMU (neuromedin U): involved in, IDA PMID:1788145

Genes annotated directly: involved in, IEA (5):
- HTR1D (5-hydroxytryptamine receptor 1D)
- HTR2B (5-hydroxytryptamine receptor 2B)
- HTR7L (5-hydroxytryptamine receptor 7 like)
- ROCK2 (Rho associated coiled-coil containing protein kinase 2)
- TPCN2 (two pore segment channel 2)

Further genes annotated to more specific terms (6):
EDN2 EDN3 EDNRB MYLK SULF1 SULF2
